Organism: Saccharomyces cerevisiae
Source: Enrichr library PPI Hub Proteins
Set type: proteins that physically interact with the named protein or belong to its complex
Resource: http://amp.pharm.mssm.edu/X2K

Genes (1780):
GRE2, ENO1, MTR10, ADH4, PRX1, ULP1, SAP185, GCS1, PPH22, TRP3, EMP24, HIS4, FES1, PET127, ARP1, TRM3, VPS51, FLO10, NTE1, BMH2, RNR4, RSC58, NOC3, NGL1, TMS1,
SHM2, TIF4631, CLU1, ACE2, PHO11, MSG5, REF2, SNX41, BOS1, PTP3, MTF1, CTI6, SFA1, PNP1, NSA1, MET14, ATG19, PUF2, RRP17, TSL1, VPS54, UTP14, ACT1, TOS1, LAP2,
PUS9, BET1, COQ8, MSC3, MRPL10, MCH5, IRC22, SLT2, PBP1, ARL3, PRS1, ALD6, MRP51, MRPL6, HEM13, RFC2, NSE4, DOG1, NMA111, AIM46, PHM7, CPR3, ARO2, RPL6B, SNF8,
FMS1, ATS1, MSF1, AST2, AIM10, DIG1, ARA1, OPI3, JJJ1, ENT5, MON2, AI3, TBS1, PGK1, ATG26, POT1, PIH1, POP3, HSL7, ESS1, CRR1, RGP1, ULP2, PET111, CKS1,
RED1, RPG1, YLH47, SSE2, GET4, GDH1, JSN1, MET7, SKN7, AGP1, PRP6, SSA2, SEC7, RTT106, HNT1, IES3, RSC3, SDS3, UBA1, LEU1, SGM1, BDF1, ECM1, CWP2, FAR7,
LYS4, INO2, MDH3, ADE17, IRC24, CIT2, RFC1, SSA3, EAF3, NTO1, MRPL33, PKH1, MET10, YNG2, TRM2, ACS2, VPS27, HAA1, MBA1, SKI3, SOD1, MNN2, SPO7, ADY3, UBP2,
MED8, PSK2, PSA1, PCL10, SLD5, NOP58, MAP1, GCD10, OLA1, RRP45, NEJ1, COP1, ZDS1, RPN7, PRP45, THO2, PMD1, YHP1, TRK1, GPM3, LTP1, SCM3, HRQ1, MAP2, TMA46,
MEF1, HAS1, GPM2, CTF4, HPR1, PHA2, SLM2, SNU114, GLC7, SKS1, RFA2, TFC6, KAP114, MSC7, IRC19, PAK1, SNM1, MRPL35, SEC15, LAC1, GAL10, GLT1, MRPL24, VPS4, IDP3,
COA3, RAD1, HAL9, RMD5, ASK1, CWC21, ATG17, IRC5, FRA1, TYE7, KEL3, CAB3, RPT6, BNS1, GAL3, MEC1, MNT2, VAB2, STE20, RLF2, NMT1, URA2, BPL1, PTC5, SEC3,
PAP2, PRI2, SEC18, PEP8, YTA7, ALD4, MHT1, FOL1, MIA40, EMI2, ERG4, CYC8, ISW2, APL1, MDM1, DED81, SNF6, PLN1, TBF1, PBP4, HXK2, MET12, URN1, YND1, FUS1,
POL2, MOT3, ERG10, SMM1, TRZ1, SAC3, ECM16, RPS27A, ERV25, YPT6, POP1, SWD2, COG8, GGA2, CAD1, COS10, MCM16, MRPL32, ECM10, BZZ1, SAM37, INP53, GCD2, VPS55, TRM9,
OTU2, SDS23, NAM2, ESA1, TWF1, CWC24, MAK32, EFB1, POG1, SPA2, RPS22B, SLU7, MCM22, SLX4, RPL7B, VHR1, ASA1, RBD2, THP1, SER3, SOK2, SER33, NUM1, CAP2, MTM1,
EPT1, NUP116, BRR2, VPS53, LAS21, VPS25, CHS3, GWT1, PAC11, TRP4, FAB1, FAS1, HEM14, HPA2, HAP5, ARO1, MAK10, RNR1, FMT1, SNT309, TPS1, SOG2, FOL3, RXT3, SPP1,
AME1, SMY2, BUD3, RAD50, ARL1, PNG1, HFM1, PCT1, SFH1, URA8, RML2, MAS2, SPS1, GZF3, TUP1, UBP13, ATP25, YAP1, GIN4, PFK26, CEX1, TAE1, IRC23, PRP28, DCP1,
SUC2, FIR1, PRP11, SRP54, BIK1, RIM1, RPL23A, MIC60, TDH3, REE1, ASN2, GAT2, DAL3, GCD6, RME1, INP51, PRP16, ARO3, NUP53, KEL2, EHD3, FYV10, ICL2, SLI15, MSE1,
MED4, TPS2, HDA3, HSP31, PFS2, FUN12, CRN1, MUM3, APE2, YPS7, AZF1, SFP1, YPK1, TPD3, MTR4, RKM3, GET1, TYW3, SIM1, TRA1, CDC24, RVB1, CAJ1, ECM5, GAR1,
GNP1, SAM50, NRK1, ARF1, RRP5, ALD3, ELG1, TCB1, AOS1, HXT1, DOT1, SIR4, BRL1, CAB4, IGO1, UBA3, CDC73, MRP8, SAP155, POM33, RSN1, YTM1, EMP70, HOG1, AYR1,
HHT1, TCA17, RAD33, TRS85, HTZ1, PMP1, PBA1, CKB2, VRP1, TPI1, YKE2, MRPL3, MBB1, CDC26, MCM1, SAS4, SPT16, TRS120, EXG1, RTG1, CTR3, ARP8, MMS4, UTP10, MDM36,
SWI4, TAN1, OSH7, RSF2, YLF2, TAF6, RPL43A, SIL1, GYP7, ELO3, SQS1, SNP1, CRH1, FOL2, GLO2, RMD8, RPC34, PUT2, POP4, SAP30, POM152, NAB3, HTA1, HUL4, BAS1,
NOT3, POR1, APS2, MAD2, EAF7, STB4, SDP1, LSM8, TIP1, SPT21, RPS30A, ARO9, HXT10, RVB2, MRPL51, UGA1, MEC3, RPS19B, DAT1, ORC3, PRE6, PRP43, UME1, SOF1, HSP82,
ASF2, NUG1, MET18, FMP41, NUP133, MET31, NAB2, CYS4, PST2, NOP7, UBP8, INO4, THS1, VMA1, YET1, SWM2, CLC1, CHL4, BUD4, CDC28, RPN3, KAP104, CDC33, TRM8, XDJ1,
PRO3, PSP1, YAP3, TRE1, SMC4, IWR1, LCB1, DAD1, CAT2, NMD4, VMA2, APC1, NTG2, MSD1, PAC2, MRP7, ELP4, CGI121, RPS18A, TVP38, TMA64, DBP6, SYN8, PKH3, CWC27,
YHB1, PTC6, NUP192, BPH1, PRP31, VPS9, EFT1, YCF1, SLH1, SKM1, MGT1, MSN2, RPS0B, GSH1, SGD1, EMP47, PDC1, SSM4, YAP1801, YRB2, CCE1, LYS14, ARP4, RAD57, MSH1,
SSP120, NOC2, HST2, MDL2, FDC1, AAT2, REC107, CTK3, VHS3, SRB7, KNS1, PRC1, TIR1, VPS71, UME6, HTB2, MRD1, HCR1, FTH1, MSC6, UTP4, ETR1, TYR1, DJP1, TRM11,
SLY1, YOR1, IMD4, YSP3, FYV8, SRP40, HOF1, PHO81, ZRC1, TAZ1, BDF2, SKO1, EFM1, DRS2, RPL30, SAS5, KRI1, ALG3, RRG1, URA7, MRK1, AIM23, ZIP2, ERR3, XBP1,
NOC4, ERG3, MRPS5, SPO22, EMC4, UBX3, CCL1, DSF1, RPN8, CIN8, BUR2, PPH21, VPS74, HSH155, UBC12, APJ1, ARF2, HAT2, SKI2, SPC105, AUS1, PUS6, MAK21, RPL37A, SYC1,
NUP57, CAC2, MSK1, BRE4, EPL1, PRT1, HFI1, SMF1, SOL1, PYC2, SEC28, REC8, AFG1, DLT1, FPR1, DIA2, COG7, BNA1, XRN1, KAE1, UTP13, AVT5, PDS5, PTH2, MEF2,
MRPS12, RPN4, SNF11, HHF1, MFB1, DBP2, DEF1, SOK1, KIN4, RAD7, CYS3, LAS17, RPC53, TGL5, MCM2, PAN5, RCO1, RAD3, AMD1, SWT1, SIP5, KGD4, RIX1, ERG6, TAF13,
DPH2, RPL9B, MEK1, HRD1, SPT20, AMA1, CAT8, FKH2, MPC1, SNF2, ARO10, REA1, MSS116, MSI1, NUP157, HCA4, TUB4, SNF1, BUD7, GLO1, SUA7, SHY1, INP2, STB5, LYS2,
PPH3, GRX2, POX1, MMS21, URA1, RNH70, NTH2, ECM14, DET1, TEF1, ERG13, SUM1, PUS4, SDS24, RPO21, ESF1, PFD1, SPC42, ROM2, USE1, QRI1, HIS2, GAC1, YRR1, MFT1,
RRP6, GSF2, CNS1, BFR2, MRPS35, CIT3, MRT4, GSY2, SCP160, RPF2, DCD1, HSH49, POL3, YPS6, BAG7, GPX2, FAR8, SGS1, CCR4, RPN11, PAN3, ATG14, MET2, PMT1, RRP8,
YPK2, SUP45, MSN5, PBN1, GLC3, ARB1, RPF1, PEX32, LSM2, MET1, PDH1, YDJ1, REB1, SRX1, EAF5, TOP1, KES1, PET494, MDJ1, SPT5, EFM5, BAT2, OLE1, BLM10, RPN12,
UBP7, HCM1, MUD1, GPD2, RIX7, GCD11, RGA1, EDC2, VPS52, RPL18A, SMC1, PRO2, RNT1, ROT2, CTF19, SLD2, YPT52, SEC72, SMI1, PHO84, APM3, CLB5, SSZ1, BCH2, PRR2,
PHO86, RPL6A, CWC2, RPP2A, HIR2, NSE3, KRR1, XRS2, MRM1, MNL1, HUL5, YEF3, TOP2, TOF2, LDO16, CMK1, TKL1, GIP3, LGE1, SSN2, SMD3, PKC1, RRG7, TSR4, HRT3,
ELF1, TFB3, NUT1, NOG2, APL2, MCH1, VPS5, NOT5, INO80, DDR2, YAK1, DBP7, ILV2, RPL8A, MRPL9, GON7, RIF2, KCS1, CIN1, IRC20, GPB1, PHO8, MIS1, SIR2, CBP1,
SRP21, PDR16, UNG1, RRP46, RPN2, YAP7, TSA1, SHP1, ALD5, TDH2, GLO3, SRC1, RFA3, ENT1, RAD34, SPO77, TRM1, AEP2, FBA1, UBP1, RKI1, BEM2, RSC2, YPT7, RAS2,
ORC5, STP1, BRE2, NST1, MSN4, ECM38, HTA2, MES1, SEM1, VPS62, IFM1, BIT61, DEG1, ARF3, ULS1, LYS21, ECM4, FAT1, ISN1, MSH2, EEB1, DIA1, UBC8, SAT4, SSK1,
BRE1, STH1, YCP4, YFH7, PHO80, SSB2, THO1, SPC25, TVP15, PGA1, DBP3, NGR1, SVS1, WHI4, SFI1, HSP12, PYK2, JIP5, KIP3, NDE1, NPL3, BFA1, SPC24, CTR9, CAR1,
GID8, SWI1, DPH1, SAP4, PEX28, DUO1, GIS2, POL5, SNF4, MRPL22, FLC2, ASK10, ENA5, TOM70, SUT1, BNA5, SLA1, BSC5, TRP5, BUD22, UFD2, MDM20, RPS1A, EMC5, NTG1,
SPO1, ATP22, VPS16, SWA2, FUN30, HSP60, TRM5, PPX1, VPS29, SLP1, SES1, CDC1, SFH5, GTR1, TRM82, VNX1, DOA4, MLC1, TDP1, RPP0, CMD1, SRV2, IES2, URA3, NMD2,
DPL1, PEX25, RGM1, IOC4, PSY2, BCY1, RPN5, SDS22, CHA1, SVL3, MMS1, SCS22, SEN1, SIT4, PAD1, MET16, ARP6, SNX4, ILS1, CTF3, PCL7, AHC1, RPD3, RRN7, MTG2,
RPN9, GLN4, RPH1, MET3, SIR3, UTP22, SPO14, CDC123, PET130, RPL14B, HCH1, ARO4, AHA1, URB2, APL3, COA1, SRB5, SAY1, EFG1, RAV1, MAM33, MMF1, SUB1, ECM18, GRE3,
UBC11, NMA1, ESC2, RPA2, UBP16, SEC23, HAP1, UTP23, PRP8, SPF1, PPT1, AIM7, PGM2, SGT1, NSL1, KIN1, BNA4, ZWF1, MDM34, RPO31, SMC5, SEC21, HFD1, SWC7, MLH3,
RPN1, APL4, TAM41, TMA16, RTT109, COS9, SMC2, IPP1, MDV1, COX12, CSM2, SPC19, PAN2, AEP1, ISM1, SKG3, HIR3, PDR15, KSP1, THI20, CWC22, JLP1, NUP2, HST3, UBR1,
ETT1, UBP10, HIF1, UBP12, SSB1, IDI1, TIM11, APC4, LIP2, AGC1, JNM1, NUP159, CLB3, SOH1, AQY2, HSP78, UBP9, HES1, ROD1, ATG5, COX5A, FPR3, BCK1, LYS20, ATG4,
IMP2, REC102, GTO1, MRPS17, ADE2, RIC1, LSM1, ARG4, MCM5, CBF2, SPO23, PRK1, RAD28, MAF1, ECM29, SCP1, REX2, TTI1, ELP6, RRG8, NUS1, SIF2, CHD1, SOV1, COG4,
CHS5, MGA2, CDC39, LCD1, SET2, RTN1, RRP12, FOB1, APQ12, ZIP1, ATP11, LAS1, YVC1, RPC82, HSC82, ELM1, ALK1, YPT32, CDC19, SNU66, IML1, FZO1, RPS25A, NGL2, SLM3,
TAH1, ORC1, TIM50, MSS11, SET6, SSA1, BRN1, PEX31, NMD5, PRP42, TIR4, DDI2, SDH3, TSC11, MIG1, EDE1, UTR2, PKR1, RPS3, EAF1, SYT1, CCW12, CCT8, MNN1, MMS22,
MVD1, COG6, HNT3, HSL1, NSE5, CDC50, LAG2, NAT5, MRPS28, PBS2, PMS1, DHR2, ISW1, CCC2, VTC4, CMC1, RIB1, VPS34, TOS2, MIC19, PCD1, XPT1, PPQ1, GCN3, COG5,
ORC6, PAF1, OYE2, RPL33B, SOL4, PAA1, ASE1, BAT1, RIM15, VID22, NRD1, URM1, SRS2, RSC8, RPS6A, VPS15, NAN1, AAR2, SIP1, YRA1, TRR2, SMT3, FHL1, ADE1, CDC16,
RGC1, AAP1, ARI1, GRX1, HMO1, RGS2, RFA1, YTH1, TRS31, DIP5, SAC6, FRE8, RGA2, GYP6, BSP1, SLX8, SGF11, PUS1, MLP1, SPC98, TIM44, CWH41, SMC3, VHS2, CTK2,
CCT3, RIM11, NCA2, GND1, YIP3, MGR1, UTP9, FMP33, PHO12, JHD2, CPR4, SGF73, RPO41, VID30, SNU23, RPL1A, TOR1, MOB2, STB3, MSH6, EGD1, IKI3, MTW1, ADH6, NPT1,
PCL6, CDC55, RPS26B, APS3, SAW1, YIG1, TOM1, PAM1, RVS167, UFD4, TUM1, MYO5, MTL1, ARP5, MSB1, BNA3, TOS6, MET13, RPT5, SIR1, THI3, MAD1, SCH9, TFA1, VPS64,
ARO8, JHD1, MUK1, DNA2, FAP1, BDP1, NOP53, PRP22, OXP1, APE1, HOS4, RSM22, DOP1, IRC15, NCB2, PEX7, BDH2, RPL20A, PDS1, SFL1, SHC1, RPL15B, SCW4, YAE1, CWP1,
SBP1, CDC27, THI11, AIM36, SOL3, IRR1, TOF1, ISC1, PRP40, SEC14, MRP4, RSC6, MUM2, RPS24A, ERP2, CST6, WHI2, PML1, NTA1, HCS1, RSC4, RPN10, RAD18, CPR6, CAF16,
SAS3, SSK2, SIP4, CIN2, GRX5, SCC4, CBR1, MCD1, RSA3, GCR1, UBA4, SWC5, TGL1, MET4, DNF3, TYS1, CHZ1, LSB6, SED5, SUI2, GSC2, NMA2, MFM1, ROT1, CFT1,
GCN1, HUA2, SIN3, PBP2, HSP150, TEL1, MNN4, CST26, MPH1, NRG1, RPL42A, DBF2, PPR1, PEP7, SYP1, SLY41, PUP2, FAA3, PSO2, BUD27, RAD23, TRL1, SPC29, RCL1, HAT1,
RAD51, MIP6, PRI1, SAM2, SRP14, AFI1, GIS1, TED1, SRP68, SPP381, TAL1, CLA4, SIS1, GTB1, AMS1, ECT1, KGD2, MAC1, CDC15, AIM2, RTG2, VTA1, LSM7, CDC34, ATP15,
ECM2, SKT5, FMC1, DNM1, NCE103, AFT1, TDH1, PPG1, HSPA1A, HEM12, YOP1, RDL2, HSP26, LIA1, MDM32, POL32, BOL2, YRB30, RAD54, DLD3, DMA2, TEF4, ASR1, URB1, ADE12,
NEW1, MLP2, BUD17, MCM7, BNI1, KIN28, POL12, MVB12, RVS161, RPL8B, SMK1, THR1, PRP46, SEC63, BCH1, GDE1, GDA1, SUP35, UBA2, LSP1, LTE1, EAF6, PET123, TFA2, NAT1,
PDX1, PIS1, DOT5, SNT2, ARD1, CSM1, YAR1, SYF2, SRL2, CCT4, SGT2, NPP2, GIC1, TMA17, NCP1, SPT4, GBP2, PLM2, PTR3, HPF1, SPP382, MLH2, AKR2, RNH203, RPM2,
EKI1, HER1, RRP4, HEH2, HRB1, HSP104, STE50, RTS1, END3, LPD1, MTQ2, SPE1, UBC9, TTI2, ASC1, MTC4, ERP4, SME1, USO1, YSH1, SWC4, TOR2, RDH54, DFM1, ISA1,
MTC1, PRR1, SFB2, SDO1, STR2, MYO3, UTP5, ADO1, SSA4, DBF4, MRPL50, ERB1, SHM1, ORC4, DRS1, HLR1, HTB1, SRB6, SUB2, FAS2, EAP1, DST1, ALA1, MRP1, HOS3,
DOM34, POP8, PRE7, DPH5, CBF1, ACF2, ZUO1, MOT1, FLC3, BCK2, NIP7, FAR1, GSY1, IMD3, GIP4, RUP1, TUB3, YPP1, REX4, RPL38, MSS4, REG1, HSP42, KRE33, CDC20,
SEC31, DBP10, AHP1, PAP1, DYN2, PIB2, RIA1, VPS72, CHC1, MED7, GAL1, ALR1, CTF8, TRS23, PRP3, ROM1, ALY1, SRM1, AIP1, RNH1, AIM3, POL1, TAF14, PUF6, OMA1,
RAT1, SGV1, IMH1, ACC1, PSE1, PLB2, RTR1, NRG2, GIS4, GCN2, QRI7, GCN20, NAM7, RPL17B, STB6, DRE2, POL4, VIP1, SIW14, MRI1, EPS1, NAP1, TAO3, SRB4, HUT1,
NDC80, RTT103, MED1, SQT1, HSM3, HFA1, PEX18, RER2, ERG1, MET5, HUB1, RXT2, MYO1, DPS1, RCE1, VPS75, MRC1, SEC27, SWR1, IRE1, PAN6, BFR1, ABP140, INP1, POC4,
ALY2, YBT1, RAD4, KAP95, TRM7, TYW1, GPP1, CPR7, MRP21, OTU1, YTA6, PEP12, ITC1, SLN1, TOS3, CAK1, HEM4, DSN1, APL6, ADH7, ALG14, OMS1, RPP1, EDC1, OSH3,
PIL1, CDC42, SWH1, SSL1, MYO2, AHC2, INH1, DAL1, TFC3, RAP1, GPG1, TEM1, NET1, VAC14, RNR2, NQM1, RPL16A, PDR1, IML2, MRF1, ORC2, FCY1, SKI7, FAA4, COQ5,
UTP18, RPB5, APC11, FBP26, OSH2, VPS24, GAS5, YKU80, GID7, MYO4, ESF2, VOA1, RAD52, BUD2, CDC48, IES1, PSY4, ULA1, HMF1, EGD2, COF1, TRM12, VMA4, GUT1, UTP21,
RHO5, PMU1, BUD21, PRS5, NSG2, RSC9, YBP2, MAL12, ATG23, ASG1, SWD3, RIM8, CKI1, MAM3, NKP2, RRI2, RPL3, SAM1, ILV1, COX6, UBP6, MGR2, ADE6, RCY1, MDS3,
PUT1, OAF1, VPS61, ERP1, VPS8

Gene list: SSE1
